Notamacropus rufogriseus: curated Gene Ontology annotations
Source: UniProt-GOA
Evidence codes: ISS sequence or structural similarity

extracellular region (cellular component, GO:0005576)
- B3EWJ0 (Ribonuclease pancreatic): located in, ISS

ribonuclease A activity (molecular function, GO:0004522)
- B3EWJ0: enables, ISS
